Staphylococcus carnosus subsp. carnosus TM300: curated Gene Ontology annotations
Source: UniProt-GOA
Evidence codes: EXP inferred from experiment; ISS sequence or structural similarity

ATP-dependent diacylglycerol kinase activity (molecular function, GO:0004143)
- dagK (Diacylglycerol kinase): enables, ISS

glycine-tRNA ligase activity (molecular function, GO:0004820)
- glyQS (Glycine--tRNA ligase): enables, ISS

phosphoenolpyruvate-protein phosphotransferase activity (molecular function, GO:0008965)
- ptsI (Phosphoenolpyruvate-protein phosphotransferase): enables, EXP PMID:1551842

protein dimerization activity (molecular function, GO:0046983)
- glyQS: enables, ISS

thiaminase activity (molecular function, GO:0050334)
- tenA (Aminopyrimidine aminohydrolase): enables, ISS
